GO term: UDP-glycosyltransferase activity
Species: Xenopus tropicalis
Database: Gene Ontology annotations
Description: Catalysis of the transfer of a glycosyl group from a UDP-sugar to a small hydrophobic molecule.
Identifier: GO:0008194
Parent terms: is a glycosyltransferase activity
Child terms with annotated genes: acetylglucosaminyltransferase activity (60); acetylgalactosaminyltransferase activity (45); glucuronosyltransferase activity (20); UDP-galactosyltransferase activity (40); UDP-glucosyltransferase activity (10); UDP-xylosyltransferase activity (8); hyaluronan synthase activity (4)
Aspect: molecular function
Evidence codes: IBA biological aspect of ancestor; IEA electronic annotation

Genes annotated directly (3):
- LOC101731695 (UDP-glucuronosyltransferase 1-1): enables, IEA; IBA
- ugt1a1 (UDP glucuronosyltransferase 1 family, polypeptide A1): enables, IEA; IBA
- ugt1a6 (UDP glucuronosyltransferase 1 family, polypeptide A6): enables, IEA; IBA

Genes annotated directly: enables, IEA (13):
- LOC100488176 (UDP-glucuronosyltransferase 3A1-like)
- ugt3a1 (UDP glycosyltransferase family 3 member A1)
- LOC100497037 (UDP-glucuronosyltransferase 3A1)
- glt8d2 (glycosyltransferase 8 domain containing 2)
- large2 (LARGE xylosyl- and glucuronyltransferase 2)
- LOC116406461 (UDP-glucuronosyltransferase 1-1-like)
- LOC100497193 (UDP-glucuronosyltransferase 3A1)
- ugt8 (UDP glycosyltransferase 8)
- ugt2a1 (UDP glucuronosyltransferase 2 family, polypeptide A1, complex locus)
- gxylt1 (glucoside xylosyltransferase 1)
- large1 (LARGE xylosyl- and glucuronyltransferase 1)
- ugt3a2 (UDP glycosyltransferase 3 family, polypeptide A2)
- glt8d1 (glycosyltransferase 8 domain containing 1)

Genes annotated directly: enables, IBA (10):
- b3galnt2 (beta-1,3-N-acetylgalactosaminyltransferase 2)
- b3gnt3.2 (UDP-GlcNAc:betaGal beta-1,3-N-acetylglucosaminyltransferase 3, gene 2)
- b3gnt7 (UDP-GlcNAc:betaGal beta-1,3-N-acetylglucosaminyltransferase 7)
- b3gnt9 (UDP-GlcNAc:betaGal beta-1,3-N-acetylglucosaminyltransferase 9)
- dmac2 (distal membrane arm assembly component 2)
- kras (KRAS proto-oncogene, GTPase)
- LOC101733889 (N-acetyllactosaminide beta-1,3-N-acetylglucosaminyltransferase 4-like)
- LOC116409851 (N-acetyllactosaminide beta-1,3-N-acetylglucosaminyltransferase 3-like)
- LOC116409854 (acetylgalactosaminyl-O-glycosyl-glycoprotein beta-1,3-N-acetylglucosaminyltransferase-like)
- XB5969542 (provisional ortholog of UDP-GlcNAc:betaGal beta-1,3-N-acetylglucosaminyltransferase 7)

Further genes annotated to more specific terms (165):
a4galt, a4gnt, abo, abo.2, abo.4, alg13, alg13l, alg5, b3galt1, b3galt2, b3galt2l, b3galt2l.10, b3galt2l.13, b3galt2l.9, b3galt5, b3galt5.2, b3galt5.3, b3galt5.4, b3galt5.5, b3galt5l, b3galt6, b3gat1, b3gat1l, b3gat2, b3gat3,
b3glct, b3gnt2, b3gnt3, b3gnt4, b3gnt5, b4galnt1, b4galnt2, b4galnt3, b4galnt4, b4galt1, b4galt1.2, b4galt1l, b4galt2, b4galt3, b4galt3l1, b4galt3l2, b4galt4, b4galt5, b4galt6, b4galt7, b4gat1, c1galt1, chpf, chpf2, chsy1,
chsy3, colgalt1, colgalt2, csgalnact1, csgalnact2, eogt, ext1, ext2, extl2, extl3, galnt1, galnt10, galnt11, galnt12, galnt13, galnt14, galnt15, galnt16, galnt17, galnt18, galnt2, galnt3, galnt4, galnt5, galnt6,
galnt6.2, galnt6.3, galnt7, galnt9, galntl6, gcnt1, gcnt2.2, gcnt3, gcnt7, gxylt2, gyg1, gyg2, gys1, gys2, has-rs, has1, has2, lfng, LOC100485879, LOC100486030, LOC100486078, LOC100486174, LOC100486323, LOC100488200, LOC100488328,
LOC100489278, LOC100490508, LOC100490678, LOC100491539, LOC100491571, LOC100491742, LOC100491908, LOC100492379, LOC100492744, LOC100492907, LOC100493218, LOC100493232, LOC100493399, LOC100493555, LOC100493872, LOC100494334, LOC100494545, LOC100495967, LOC100497034, LOC100497191, LOC100497665, LOC101732799, LOC101733382, LOC101733668, LOC101733902,
LOC101733959, LOC101734865, LOC105947355, LOC116406760, LOC116408582, LOC116409818, LOC116410858, mgat1, mgat2, mgat2l, mgat3, mgat4a, mgat4b, mgat4c, mgat4d, mgat4g, mgat5, mgat5b, ogt, piga, pigc, pigp, pigq, poglut1, poglut3,
pomgnt1, pomgnt2, rfng, rxylt1, ugcg, uggt1, uggt2, vax2, XB5871033, XB990816, xxylt1, xylt1, xylt2, zbtb40, znf414
